# MP_ABNORMAL_BROWN_FAT_LIPID_DROPLET_NUMBER

Organism: Mus musculus
Source: MSigDB 2026.2.Mm, Mammalian Phenotype Ontology

anomaly in the number of the multiple small droplets of triglycerides found in brown adipocytes

Members (7):
Arid5b, C2cd5, Mc2r, Plac8, Plin1, Pparg, Taf7l

Exact source: MP:0009134
